Gene set: exocyst
Organism: Homo sapiens
Source: Harmonizome dataset COMPARTMENTS Curated Protein Localization Evidence Scores
Set type: cellular component
Association: protein-cellular component associations by integrating evidence from manual literature curation
Measurement: association by literature curation
A protein complex peripherally associated with the plasma membrane that determines where vesicles dock and fuse. At least eight complex components are conserved between yeast and mammals. (Gene Ontology, GO_0000145)

Genes (14):
- EXOC1 (exocyst complex component 1)
- EXOC3L1 (exocyst complex component 3 like 1)
- EXOC3L2 (exocyst complex component 3 like 2)
- EXOC3L4 (exocyst complex component 3 like 4)
- SEPTIN2 (septin 2)
- TNFAIP2 (TNF alpha induced protein 2)
- EXOC8 (exocyst complex component 8)
- EXOC4 (exocyst complex component 4)
- EXOC7 (exocyst complex component 7)
- EXOC6 (exocyst complex component 6)
- EXOC3 (exocyst complex component 3)
- EXOC2 (exocyst complex component 2)
- MYRIP (myosin VIIA and Rab interacting protein)
- EXOC6B (exocyst complex component 6B)
